# fallopian tube cancer

Organism: Homo sapiens
Source: Harmonizome dataset DISEASES Text-mining Gene-Disease Association Evidence Scores
Set type: disease
Association: gene-disease associations from automated text-mining of biomedical literature
Measurement: association by text-mining

A female reproductive organ cancer that is located_in fallopian tube. (Human Disease Ontology, DOID_1964)

Genes (48):
BRCA1 BRCA2 TSPAN9 BCAS4 PSMC3IP TEAD4 TP53 SPINT2 ERBB2 CALB2 CCNE1 INHA PSMB4 MTSS1 PAX8 IGLV3-9 RAD51C ADH1A BARD1 PPP4C PGR ACTN4 PALB2 CSF1 WFDC2
MSH6 RAD50 ESR1 FUT4 ABCC2 CHEK2 MRE11 KRT20 NDUFS7 CDKN1C AKT2 NRAS CDKN2A KRT7 MSLN AGO2 KRAS CDKN1A MYOG WT1 MIB1 SLC46A1 CDH2
